Organism: Caenorhabditis elegans
Source: WormEnrichr library GO Biological Process GeneRIF Predicted zscore
Set type: genes predicted for the term from their co-expression with genes already linked to it

Genes (200):
ZC581.9, unc-58, jnk-1, daf-37, odr-10, gpcp-1, Y54G2A.26, ZK265.7, mpz-1, kin-1, rbf-1, sol-1, zig-5, nlp-55, ncx-4, F20A1.4, snt-3, sta-1, nhr-40, F14B6.2, gbb-1, kcnl-4, sbt-1, unc-9, glc-3,
unc-17, tbc-16, olrn-1, frm-8, K05F1.6, T07F12.4, cpna-5, sul-2, W05H12.1, eat-4, gar-1, cpna-4, F28E10.1, pdf-1, egl-21, marc-5, unc-41, F54C9.7, acy-2, fbxa-222, ubc-21, T12A7.2, twk-2, nanp-1, cpx-2,
pll-1, trk-1, fbxa-152, mef-2, nlp-14, qui-1, dmsr-6, unc-103, nlp-8, exp-2, cdka-1, lgc-56, ser-4, VM106R.1, lgc-30, gpa-2, npr-7, T28D6.5, pde-4, ckk-1, clh-2, snt-4, H01G02.3, unc-2, glb-25,
hif-1, mgl-3, rgs-6, glb-24, amt-3, dop-5, aex-6, tag-180, atln-2, unc-7, crf-1, nhr-4, nrx-1, lgc-39, ckr-2, prhg-1, unc-80, madd-4, F54G2.1, aat-5, sipa-1, unc-77, twk-17, mfsd-6, unc-43,
acr-19, nlp-13, arrd-6, cal-4, dmsr-5, H10E21.5, frpr-18, nssp-70, kcnl-1, nssp-61, cha-1, arrd-17, F10E7.9, nssp-66, C03H5.6, fmil-1, cest-19, pde-3, DH11.5, dop-2, nhr-1, rab-3, ida-1, tom-1, ptl-1,
gpa-3, cah-6, nep-21, npr-3, ssr-2, klu-2, unc-13, nlp-18, aexr-3, unc-1, F21D12.3, rimb-1, cmk-1, sue-1, ubc-17, F20D6.8, seb-3, M03C11.1, ckr-1, nrsn-1, dyn-1, dgk-3, nhr-157, abts-3, tpa-1,
aex-3, unc-108, srsy-2, kcnl-2, flp-18, egl-47, F19C6.3, unc-10, F58H1.7, nhr-88, lgc-46, M02E1.1, T13A10.2, dmsr-8, gpa-7, dop-1, nca-2, flp-1, plc-1, kvs-3, tbc-8, jip-1, camt-1, daf-5, unc-18,
shw-1, cab-1, pghm-1, npr-2, F32B5.7, pde-1, pitp-1, trp-2, clip-1, gar-2, dgk-5, nep-11, drn-1, syd-1, nssp-10, cho-1, ilcr-1, dmsr-1, gnrr-4, rga-6, Y53F4B.12, avr-14, unc-79, pdfr-1, nep-26

Set: regulation of eating behavior (GO:1903998)
